# Taf2 (TATA-box binding protein associated factor 2) (part 1 of 3)

Organism: Mus musculus
Source: TFLink, small- and large-scale evidence

Targets (7734):
Sox4, Klhl20, Dnajc30, Stab1, Rtn4, Usp11, Utp3, B4galnt3, Bphl, Rab5if, Kyat3, Scfd2, Gm3164, Fip1l1, Syncrip, Il18rap, Hoga1, Ptpn21, Atp6v1b2, Btbd1, Triobp, Opa1, Mus81, Noa1, Atg13,
Arhgap45, Lrsam1, Ubac2, Srl, Mocos, Trak2, Trim26, Gsto1, Naa12, Nxt2, Dlc1, Dedd, Dhx36, Zfp959, Mettl21a, Wfdc3, Pde3b, Uba5, Parn, Erbin, Atp2b4, Wipf1, Grk2, Snx9, Zfp456,
Nob1, Trp53, Snx7, Kpna1, Emc7, Psmd4, Psmb5, Terf1, Foxk2, Bloc1s2, Bbip1, Surf2, Zfp119a, Creb3, Hoxa7, Fubp1, Sestd1, Dlst, Usp15, Luc7l, Ticam1, Prr13, Trp53inp2, Hectd1, Rtf1,
Nudcd2, Nlgn2, Nmbr, Prpsap2, Qki, Ca7, Zfyve26, Stk10, Dnai7, Pphln1, Cfdp1, Ints11, Tmem237, Lipt2, Tep1, Rps4x, Hypk, Ankrd13c, Cul3, Cxcr4, Ncmap, Sars2, Slc4a7, Brix1, Taf4,
Mrpl44, Cdv3, Rrm1, Cdk5rap1, Tnfaip3, B4galnt1, Zfp422, Gm49486, Rpl10, Casp8, Zc3h6, Med19, B3galnt2, Sh3bgrl2, Ssrp1, Mysm1, Med27, Smg6, Mrps14, Ctdsp1, Nr1h2, Zfp146, Zfp958, AY074887, Tmppe,
Snrpa1, Psmd2, Cstdc5, Pcbp2, Atf6, Arhgdia, B3gnt2, Ptp4a1, Alg12, Kat5, Actr8, Ggps1, Stk26, Exoc5, Zfp36l2, Zfp318, Zfp35, Ngrn, Smyd4, Txlng, Ahctf1, Csnk1a1, Etfdh, Pon2, Plekhg4,
Tcta, Nhlrc3, Zkscan1, Ap5s1, Slc39a14, Strada, Pola1, Mars2, Rnf123, Vps36, Flywch1, Nacc2, Setd1b, Pelp1, Raver1, Kcnc3, Med31, Rps6kc1, 2510039O18Rik, Marcksl1, Ndufb2, Msl1, Rabl2, Cenpu, Fam220a,
Pgrmc2, Scpep1, Sik2, Copa, Tatdn3, Gm9903, Pdia4, Psmb6, Foxm1, Gm10384, Ccdc171, Cyrib, Bicdl1, Tagln2, Tnfaip6, Cox5a, Pik3cb, Rbm25, Fam168b, Sh3bp5l, Timm21, Zfp574, Ints1, Smarca5, Dld,
Cdnf, Pgm1, Osbpl7, Ppp2r1b, Commd7, Rubcn, Plk2, Atf7, Rala, Pten, Brd8, Exd2, Tsc22d1, Fkbp3, Eefsec, Cdk7, Sft2d2, Ndufa1, Rnf7, Med18, Dnaja2, Vps26a, Dock2, Mettl23, Usp45,
Mtln, Fanci, Sik3, Stam, Mff, Mrfap1, Rab6a, Emid1, Gpam, Slc66a2, Rer1, Bcl2l1, Mbtps2, Ahnak, Ccdc126, Rpl22l1, Snf8, Grk6, Ext1, Cdc73, Crk, Simc1, Lypla2, Arhgap25, Chchd5,
Sema6a, Lyrm2, Prim1, Trpm2, Nr1h3, Pcsk5, Tnfrsf1b, Foxred1, Ttc1, Cert1, Rbm47, Hsf1, Zfp280c, Tmem131l, Zfc3h1, Clpx, Kmt2b, Dido1, Galnt3, Zzef1, Rhebl1, Pole, Rbmx, Spout1, Frat2,
Psd4, Rbks, Lbhd1, Sesn1, C130050O18Rik, Bmpr1a, Snx10, Glg1, Naa25, Tnni2, Slc5a6, Lgi2, Kif20b, Crygn, Prpf6, Xrcc6, Zmynd12, Taf5, Dctn5, Ddx56, Zfp850, Top2a, Ttc38, Gm10840, Atosa,
Zfp512b, Capn7, Ssc4d, 2210016L21Rik, Rcbtb2, Pm20d2, Cenpw, Fut7, Tbl1x, Sgms2, Ccdc137, Slc9a8, Slc35e2, Atp2b1, Chd1l, Gpr107, Vps4b, Zfp251, Rab26, Pabir1, Rps27, 4930544D05Rik, Pogk, Ndfip2, Cyb5r4,
Zfp830, Bsdc1, Eif3m, Slc39a7, Bcat2, Fbxl5, Drg1, Vps16, N4bp1, Ap3s1, Brap, Tigar, Mtfmt, Det1, Lrrc41, Alg3, Mpc1, Rab23, Pusl1, Mdh2, Ccdc90b, Rmi1, Ubtd1, Naa10, Brca2,
Kctd10, Slc25a33, Srp72, Ccnj, Mcam, Zfp39, Nrbf2, Tmem79, Aarsd1, Trip12, Sp110, Ocrl, Otulinl, Tubb2b, Prdx1, Gfra4, Zgrf1, Rbm38, Galnt14, Ero1b, H1f0, Gnpda1, Cdk5rap3, Mctp1, Orc2,
Tle4, Sf3b6, Sdc1, Ppil4, Rcor1, Dnajc25, E2f4, Polr2e, Ezr, Seh1l, Mat2a, Arl4c, Zfp513, Rpap3, Rnaseh1, Gm28043, Tmem165, Plekha4, Agk, Rpp14, Tbpl1, Ehmt2, Plekho2, Idi1, Frg2f1,
Mrpl12, Tor1b, Zfp120, Ggnbp1, H4c1, Nubp1, Atl2, Rbm41, Tm7sf3, Fdxacb1, Sp2, Eml4, Fhad1, Lrrc8b, A130057D12Rik, Dmpk, Itga6, Morc2a, Mafk, Cep85, Slc29a2, Mrpl48, Ppme1, Cox4i1, Ube2n,
Nemp2, Polr2m, Stk38, Nek2, Cx3cl1, Slc52a2, Plk3, Adrb2, Mrps9, Cnot4, Prdx5, Bag1, Esrra, Prps1, Zfp975, Cyb5a, Ptcd1, Mcph1, Ctdnep1, Stxbp2, Dmwd, Casc3, Metap1, Odr4, Desi2,
Mis18bp1, Syf2, Fam53c, Kif1b, Dtx3l, Cds2, Gm10300, Bbc3, Hipk2, Arf4, Timm22, Acin1, Nup107, Purg, Mtfr2, Ctnnd1, Prps1l3, Herc2, Kidins220, Heg1, Pelo, Cmip, Vps41, Zfp40, Fignl1,
Stam2, Rpl13a, Bard1, Sgsm2, Kctd12, Abl1, Pnkp, Vezt, Flt3l, Kdm5a, Rabep2, Cep85l, Cfp, 9430015G10Rik, Rapgef1, Prkar1b, Fgd6, Bicd1, Leng8, Plekhg5, Lrr1, Ephb3, Oxsr1, Os9, Creb1,
Oard1, Flii, Tm9sf4, Pla2g15, Gm28051, Mcm3, Mideas, Phb1, Vamp4, Wdr82, Arpc1a, Meiosin, Satb1, Dolk, Txnl4a, Cldn15, Zdhhc12, Fundc1, Phkg2, LTO1, Ldlrad3, Zfp715, Tmem120b, Pex14, Fam162a,
Rps6, Alms1, E2f6, Ppan, Babam2, Tubb4b, Bnip2, Ddx20, Paxx, Eif3k, Rchy1, Ammecr1l, Cox14, Tmem256, Wbp1l, Serinc1, Dnajc10, Abhd2, Eif1b, Rnf44, Alkbh5, Pam, Gas2, Mrps22, Btnl1,
Cnksr2, Cnih3, Grid1, 9130230L23Rik, Pgk1, Spns2, Nlrp3, AW554918, Mgat2, Ndufs8, S100a9, Rnf122, Abca13, Tjp2, Hspb9, Bysl, Wdr81, Aimp2, Acadsb, Fzd5, Cstf2t, Gtf2e2, Scaf11, Mesd, Fam107b,
Fan1, Rbm39, Arid4b, 2610318N02Rik, Cdkn2aip, Rnf181, Asb1, Polr1e, Rhoq, Arhgef39, Psmd13, Fnbp1, Acot8, Zfp81, Scaf4, Bcl2l12, Vps35, Alkbh3, Ttc41, Kat6b, Rabgef1, Spata9, 4930522L14Rik, Prmt5, Lyst,
Atg16l1, Nup93, Zpr1, Tmem138, Prpf4, Ndufv1, Abcb7, Ttc33, Hic2, Or51r1, Tmem181a, Rab32, Rbm18, Haus5, Iah1, Cux1, Zfp553, Tnfrsf23, Atp11b, Ublcp1, Tubgcp3, Grpel2, Pura, Esf1, Mob2,
Mars1, Pfdn4, Entr1, Arb2a, Aplp2, Mat2b, Golga4, Glud1, Slc25a4, Gspt1, Creb3l2, Rnasel, Mrpl49, Ccdc86, Gm20503, Catsper2, Tmem183a, Lrrc59, Zfp202, Pdcd10, Lat2, Nhlrc1, Dcun1d3, Rnaset2b, Syngr2,
Gtpbp10, Mef2c, Yif1a, Fbxl9, Tjap1, Ifrd1, Smad3, Kdelr2, Mavs, Cops7a, Pdk1, Sclt1, Efcab14, Pfdn1, Arhgap30, Arl16, Fbxw17, Fbxl6, Rab7, Trappc2l, Eif2ak4, Chpf2, Wrap53, Crkl, Atp6v0a1,
Borcs7, Mical1, Dhrs7, Ifi35, Prpf39, Gm28042, Zbtb18, Cox7a2l, Fam149b, Shf, Acap2, Kit, Pop4, Atp5mc1, Map4, Srm, Aldoa, Pdgfra, Gm10762, Cgnl1, Pls1, Tes, Ndufa9, Arl15, Tsc22d2,
Slc6a6, Csnk1d, Cdyl2, Lsm14a, Mrps6, Xntrpc, Zfp563, Hectd4, Tgoln1, Klf15, Vps9d1, 2610042L04Rik, Boll, Cwc15, Zswim4, Cklf, Romo1, Mto1, Gga3, Maml1, Il12a, Apip, Ndufv2, Top3b, Clptm1,
Lrrc51, Mettl25, Rpe, Phf20l1, Cox5b-ps, Etv1, Ei24, Ppp5c, Ankrd52, Gid8, Ttc9c, Nprl2, Psma8, Pex11b, Zbtb38, Sh2b1, Dnaaf10, Mylip, Nfs1, Agpat3, Gstcd, Hnrnpa3, Cyb5d2, Tbxas1, Snrnp40,
Micos10, Ccdc12, Stk4, Slc25a53, Mecp2, Hnrnpk, Fcer1g, Chdh, Irag2, Arpc3, Vps4a, Espl1, Pms2, Mpz, Phospho1, Sympk, Rprd1a, Vasp, Ccdc57, Hbegf, Rbm12b1, Gpank1, Rps19, Cnbp, Ap2b1,
Phip, Phf5a, Ptbp1, Polrmt, Sumf2, Chd2, Nudt16l1, Fundc2, Atp23, Rev3l, Hsd17b7, Trpm8, Uqcc5, Sh3bp1, Crnkl1, Rps20, Camta1, Tigd2, Aim2, Pnrc2, Cebpd, Nop10, Wapl, Emc1, Ccdc186,
Pde8a, Hpgd, Tuba8, Nudt4, Jarid2, Stx3, Ehbp1, Usp6nl, Ccdc127, Nphp4, Mthfs, Tespa1, Vps52, Med4, Ythdc1, Ube2t, Gpc1, Safb, P4ha1, Zfp322a, Elk1, Mbd5, Mga, Mtg1, Sema3c,
Hdac10, Steap2, Ndufv3, Brk1, Bin3, Snx8, Psmc5, Sinhcaf, Afmid, Mpp7, Senp7, Gtf2h1, Atp5mg, Ica1l, Tiparp, Ddx52, Slc2a3, Mmp17, Foxa2, Prpf38a, Stat3, Rcn2, Gpr68, Otud3, Jmjd1c,
Spag7, Btg3, Plac8, Cdk2ap1, Spata33, Mfn2, Zfp189, Ang, Snrpb2, Klf7, Tmem201, Dpy19l4, Rfc4, Akap8, Dnmt3a, Med29, Morn1, Magi3, Herc6, Emc6, Hells, Mapk8ip3, Ssbp2, Mmut, Ercc5,
Rragd, Dhps, Tnk2, Agpat5, Smdt1, Papolb, Psmc6, Polr1b, Supt16, Pign, Prrc2c, Nop2, Rnpepl1, Lsm6, Smim26, Cul5, Arhgap24, Hnrnpul1, Sel1l, Eif2d, Sirt3, Pbdc1, Trub1, Sfpq, Rpf1,
Ly6e, Med28, Strn3, Vbp1, Sema4b, Cpt1a, Ncaph2, Nub1, Arc, Nrarp, Vasn, Ctnna1, Ddit3, Ruvbl2, Mlf1, Comtd1, Zfp786, Cop1, Gm7008, Tbc1d17, Grsf1, Tial1, Fkrp, Cystm1, Rnf40,
Coprs, Hexa, Vrk2, Marchf8, H2ac18, Ncoa7, Fmc1, Psmf1, Atp6v0a2, Epo, Il4i1, Atg9b, Zfp747l1, Mtpap, Pafah1b2, Smc5, Calm3, Plxna4, Ndufs4, Znhit3, Tsg101, Ier3, Spcs3, Slc16a6, Cpne2,
4833439L19Rik, Adarb1, Kctd6, Hrob, Psmg3, Tmem267, Ccdc66, Mcpt8, Maf1, Ccnh, Gm9958, Mnat1, Slc35b2, Nemf, Armc10, Mboat7, Aspscr1, Proser1, Mtmr2, Slmap, Aph1a, Mrgbp, Chmp1b2, Ube2q1, Krit1,
Crot, Brwd3, Atxn7l3, Ift122, Bcl7b, Nop14, Miga1, Grcc10, Csnk1g2, N4bp3, Drg2, Pdxk, Zmym5, Gnpnat1, Bora, Snu13, Ctbp1, Hip1, Atxn7l1, Zfp943, Gpat2, Commd1b, H2ac11, Vps33b, Drap1,
Pacrgl, Rnf145, Eaf2, Phtf1, Hps6, Kat8, Gca, Lrp3, Foxe3, Atp1b1, Uqcrc2, Unc13a, Stk36, Dcaf13, Bhlhb9, Cars1, Zc3h18, Cutc, Ccng1, Nfu1, Hlcs, Plekhm2, Jpt1, Ackr3, Rgs19,
Setx, Fam20c, Srrt, Aoc1, Odf2, Dus1l, Slc38a10, Efcab11, Gspt2, Maoa, Fbxo30, Tmx1, Dtd2, Ywhae, Uros, Peli1, Pgrmc1, Ptpdc1, Hnrnpc, Fbxo24, Pinx1, Nt5dc3, Marchf7, Shprh, Pak4,
Sptlc1, Zfand4, Armc1, Pmpca, Lzic, Gm20517, Btg1, Faap100, H2bc3, Spata17, Dgcr2, Ccno, Mdm4, Cep68, Pacc1, Rpl27, Nudt6, Whamm, Fxyd5, Tgds, Zfp82, Gm28539, Wdr46, Ipo5, Isg20l2,
Cd55, Gtf2f1, Atxn2l, Mrpl45, Slc35b4, Nucb2, Snapc3, Dio3, C1d, Gm28036, Mafg, Cdkn1a, Asap1, Exosc9, Ccny, Dusp1, Zfp94, Smim8, Chfr, Gpsm2, Smc3, Ccnk, Tob2, Spg11, Cr1l,
Lmtk2, Mkrn2, Gm20661, Kbtbd7, Dram1, Rogdi, Elk3, Gcfc2, Ankrd24, Mefv, Gripap1, Ythdf1, Rbm4, Rnf113a2, Amotl1, Eloa, Ywhag, Xk, Gipc1, Rnf19a, Rapsn, Malt1, Eif6, Nkiras1, Cops6,
Ahcyl1, Kcne3, Atg101, Sart3, Psma6, Haspin, Dars1, Ptcd2, Dusp12, Gale, Etv4, Mrpl39, Manf, Dap3, Kdm4c, Osbpl1a, Psma3, Chkb, Tsen34, Ctsg, Otos, Psmb3, Ssh2, Tbc1d1, Cs,
Capn10, Slc7a1, Plekha3, Ptpn9, Mrps34, Slc17a5, Slx4, Misfa, Pde12, Rbm42, Vamp2, Rabgap1, Tuft1, Dna2, Prima1, Lgals1, Arl4d, Hars1, Cbl, Pros1, Pim2, Capzb, Shld1, Naxe, Trmo,
Hddc3, Tipin, Preb, Zwint, Pitpnc1, Tsn, Hras, Map1lc3b, Ddx42, Mak16, Zfp628, Erlec1, Gbp5, Prkaa1, Ldlr, Stip1, Rab3gap1, Rps15a, Derl1, Eme2, Furin, Aak1, Gm16181, Mb21d2, Kntc1,
Ucp2, Anapc15-ps, Dhcr7, Porcn, Atf3, Dpf2, Foxn2, Rpl30, Ccdc61, Rasa2, Tob1, Cd44, Cnksr3, H2ac22, Rps12, Gtf2a2, Nkx3-1, Hes6, Dmap1, Hnrnph3, Ptpn12, Nono, Anxa6, Bcas1, Fzd7,
Tdg, Atg2a, Aldh8a1, Rmp64, Pitpna, Mgam, Prnp, Tmem18, Vcan, Adam3, Rab22a, Zcchc8, Luc7l2, Hspb1, Cebpzos, Clcn4, Tbc1d10a, Tex261, Slc19a2, Zbtb49, Spopl, Rufy2, Eif4a2, Esco1, Ncdn,
Scd2, Afg3l2, Yipf2, Mfge8, Kmt2e, Cemip2, Fth1, Ctnnbip1, Cacybp, Rab11fip3, Cic, Ndc1, Cd244a, Nsd3, Tab2, Fbxo8, Odc1, Mef2a, Cul4a, Trmt61a, Racgap1, Cnot11, Gpr137c, Vgll4, Ccdc59,
Tpp2, Qrsl1, Fcf1, Faf2, Zmynd19, Zfp57, Slc4a1ap, Pitpnb, Bcas2, Smap2, Ttc17, Trim28, Samd8, Ireb2, Timm44, Serhl, Ube2a, Nup188, D3Ertd751e, Nprl3, Psme4, Zfp438, Tnfrsf9, Zdhhc20, Commd6,
Hinfp, Senp3, Zfp606, Arl14ep, Mphosph6, Eif2b2, Get3, Sap30bp, Iqsec1, Fbxo38, Csnk1e, Cul2, Smn1, Krcc1, Gm20458, Ncapg2, Scfd1, Pdss1, Sf1, Aup1, Mcoln1, Ndufc2, Slc1a1, Pfkfb2, Tmco1,
Hsp90aa1, Ift70a1, Hdhd2, Rnf103, Mrps5, Rnf214, Ccdc82, Pygo2, Lbh, Txnrd2, Tasor2, Sec31a, Pias1, Tnfrsf13b, Zfp68, Selplg, Lamc1, Napepld, Popdc1, Plxna3, Cdpf1, Ccne1, Pus10, Zfp507, Mageb3,
Gcc2, Rad51ap1, Mogs, Txndc15, Churc1, Gm8369, Wdr53, Nup58, Zfp747, Dlg5, Hscb, Lrrc57, Nras, Tsc22d4, Tbc1d2, Angpt1, Nme2, Dnajc1, Cdk13, Cdipt, Dcp1b, Ro60, Gpatch2, Ptpn6, Serpini1,
F3, Zfp963, Ube2z, Cd200r4, Adipor2, Tmem131, Stard7, Rbm33, Hdac1, Nudt8, Tlr5, Mrpl21, Zfp605, Enox2, Slc26a11, Nutf2, Ube2q2, Uba6, Cdc20, Dlx4, Rnaseh2c, Pik3cg, Vmp1, Otulin, Mrpl3,
Tubb2a, Tmem65, Cpsf6, Ddx11, Ccdc124, Dync1li1, Slfn4, Dexi, Clint1, Ddx23, Uchl3, 2610021A01Rik, Oxr1, Chek1, Ggnbp2, Limd2, Litaf, Slc25a15, Ddx50, Zfp1000, Arrdc3, Gmeb2, Etv3, Alg14, Caml,
Syde2, Ubxn1, H2bc14, Cib1, Stil, Tex2, Nle1, Unc93b1, Fiz1, Cdca3, Ccnl1, Edem2, Tmem147, Chrm3, Bag5, Asap2, Rad23b, Mindy1, 6820408C15Rik, Ggact, Mfap1a, Slc25a10, Ostm1, Ttll4, Rhot2,
Gk5, Fbxo10, Syvn1, Scmh1, Cage1, Tbrg1, 4930524J08Rik, Mkln1, Efr3a, Trappc2, Glyat, Lgals8, Mettl6, Zfp748, Fen1, Ssr3, Cyc1, Zdhhc17, Grb2, Sdf4, Taf1d, Rexo5, Lonp1, Zfp24, Lrrc39,
Abhd17a, Fam219a, Yy2, AU040320, Aasdhppt, Smim30, Nbeal1, Larp1, Tm9sf2, Nr4a1, Cdc25a, Ikzf3, Hivep3, Rybp, Fam222a, Ube3a, Trim39, Me2, Irgm2, Eif2s1, Zhx1, Homer3, Ctsc, Katnb1, Itih5,
Dgat2, Med11, Phf6, Dennd4b, B3galt5, Insig2, Tmem119, Prx, Hars2, Otud1, Kat14, Fgd3, Pot1a, Uhrf1, Tnnt1, Tram1, Oser1, Ptcd3, Btbd9, Gabbr1, Msh4, Mbtps1, Dcaf15, Akirin1, Amz2,
Sh3yl1, Ptpn1, Chid1, H2bc12, Ndufs7, Ramp1, Ighj1, Hcfc2, Zfp213, Ccdc174, Alg5, Ttc19, Btd, Adpgk, Fndc3a, Gtf3a, Armcx4, Lrmda, Gnai3, Fermt2, Trnt1, Tpm1, Mipep, Synj1, Selenoi,
Nt5dc1, Pxdn, Pigk, Srgn, Dpm1, Alad, Ccdc40, Atp13a2, Khdc4, Thoc1, Tmsb4x, Abhd18, Med7, Nfkbiz, Zfp629, Kctd3, Pes1, Lyl1, Fanca, Ppp1r8, Oxld1, Smg7, Psmd8, Cfap298, Snrpd3,
Extl3, Snap29, Cdc16, Odad1, Taf4b, Slc20a1, Angel2, Cluh, Terf2, Ndufa13, Ankrd44, Ss18, Mrpl35, Chn1, Nadsyn1, Fis1, Ddost, Kmt5a, Noc4l, Rad50, Slc15a3, Map2k7, Exosc4, Ppcdc, Rad54b,
Kctd9, Mknk2, Top3a, Skp2, Rhno1, Flot1, Bst2, Lsm10, Aars1, Plrg1, Uqcrc1, Fbxo45, Psmb9, Ddx54, Mtnd2, Tmtc3, Spred2, Gstp1, Igf2bp3, Ranbp3, Wdr19, Rbm48, Cul4b, Nbea, Adar,
Pigm, Arf1, Ppp1r3d, Rgcc, Idh3g, Zfp746, Eed, Rbbp7, Acadl, P2ry13, Usf3, P2ry14, Schip1, Thap2, Epb41l2, Chka, Patl1, Exoc3, Med6, Tmem208, Dst, Atrx, Slc1a4, Ift27, Hprt1,
Dvl3, Cbx1, Mapk8, Itga4, Odad4, H2bc22, Adad1, Xpc, Smim20, Ext2, Adat3, Tet3, Ankib1, Gm10382, Birc2, Idua, Klhdc1, Igsf6, Phc2, Cfap206, Sp1, Eya1, Gbe1, Wdr12, Clic4,
Atl3, Sec14l1, Dcph1, Ap1s2, Mrps12, Mtss1, Myo5a, Cdc25c, Trim7, Umad1, Fbxw11, Eml2, Bend4, Rassf2, Pttg1, Thap12, Cops9, Tmem185a, Rex1bd, Pkn2, Ppie, Mfsd1, Ik, Bdp1, Naa38,
Rhot1, Mettl13, Supt4a, Poglut3, Rapgef3, Set, E130114P18Rik, Fnip2, Gid4, Zc3h7a, Dsp, Haus3, Gba1, Syngr4, Ncf2, Timeless, Zcchc2, Hps3, Naip5, Itgb2, Lsr, Crls1, Ctr9, Polr1d, Egln3,
Nsun6, Cirbp, Neurl2, Pigg, 4933406P04Rik, Smg5, Slc35h1, Arhgap4, Lysmd1, Sec23a, Rbfa, Traf2, Derl2, Mrps15, Il17ra, Dsg2, Recql5, Dusp7, Cwc22, Pank4, Itpka, Man2b1, Nfkb2, Coq4, Otud5,
Egfl7, Ahi1, Pick1, Fam217b, Myl6, Id1, Dnajb5, Rttn, Baiap2, Phf20, Scp2, Kbtbd3, Hemk1, Samd1, Trip4, Pxk, Tgfbrap1, Rad54l2, Ten1, Rpl35, Nudc, Mbtd1, Abcd3, Prkag2, Arhgef12,
Rictor, Cab39l, Tmem161b, Pygl, Klhl11, Flcn, Ier2, Pom121, Ndufa2, Nfat5, Jmjd7, Trib1, Satb2, Tfec, Ttc4, Zfp619, Mrpl37, Pttg1ip, Prep, Klf5, Slc11a2, Tbca, Runx3, Snx12, Magt1,
Ap1m1, Hnrnpa0, Ddx49, Itm2b, Cyb561d1, Ankrd27, Cox15, Ubr4, Fam53a, Dhx9, Ctps1, Dusp22, Ppip5k2, Fgfr2, Nipsnap1, Ap2a2, Hal, Col26a1, Olr1, Slc66a1, Flna, Hook1, Rps16, Sco1, Grhpr,
Vps13a, Mrpl9, Atrnl1, Ddx17, Akap1, Zdhhc16, Thumpd1, Pold2, Iars2, Zcchc10, Cep76, Senp5, Exoc4, Zfp672, Ube2r2, Hdac6, Zfyve19, Sirpa, Snip1, Rabggta, Focad, Esd, Dym, Rtn3, Pno1,
Xpo6, Psmd6, Tmx3, Trem1, Alg8, Lig4, Srsf4, Rgl2, Msc, Rps6ka5, Mcemp1, Abca3, Rbmxl1, Gtf2ird1, S100a10, Ttc39d, Nfkbia, Errfi1, Knop1, Traf4, Fkbp7, Fam47e, Neil3, Mapkbp1, Zfp827,
Egr2, Reln, Mrps35, Cdc26, D16Ertd472e, Myl12b, Vps26b, Prr14l, Lmnb2, Cdc45, Stfa1, Ash2l, Rad18, Snx29, Med20, Mrpl50, Hemk2, Polr1h, Rmnd5a, Gar1, Cct2, Snd1, Crebzf, Sntb2, Stt3b,
Ep300, Hsd17b4, Agl, Fv1, Zfp54, Raph1, Chtop, Lsm4, Frmd4a, Cdkl4, Gmnn, Lonp2, Dglucy, Otud6b, Heatr3, Exosc8, Fam32a, Raf1, Slfn8, Mrpl36, Vma12, Lrrc47, Acot4, Ctdsp2, Klhl36,
Tsc1, Surf1, Safb2, Eci1, Taco1, Prdx6, Lacc1, Tlr7, Snrpd1, Fpgs, Mettl4, Cmtm6, Fem1c, Prrg4, Bcap29, Ppa1, Arl6ip4, Dynll2, Scnm1, Tmem198b, Prelid1, Ndufa12, Tbl3, Kdm1b, Sardh,
Fkbp15, Kars1, Sar1b, Setd3, Lrrk1, Zfp948, Foxa3, Prelid3b, Vps35l, Pbld1, Gapdh, Prmt6, Tmem123, Iba57, Spaca1, Dcaf6, Hmga1, Gbp11, Ubxn4, Ptrh2, Thoc6, Agrp, Sh3gl2, Rnf220, Hspa1b,
Ptprs, Cmas, Sdc2, Psmc3ip, Gga2, Panx1, Rps29, Eef1b2, Plekhm3, Gosr2, Styk1, Zfp523, Slbp, Casd1, Gm28044, Son, Usp28, Tmem14c, Ndufa11, Mdk, Msto1, Ifnar1, R3hdm2, Wdr24, Taf1b,
Stat6, Nudt1, Smim29, Gpr75, Zxdc, Zc3h12a, Nat2, Zfp266, Rps13, Mrpl2, Cfap57, Med12, Icam1, Ndufaf3, Mrps2, Acsl1, Ddx46, Thap7, Dhx16, Cd164, Mia2, Zbtb48, Cox7c, Rbbp5, Adamts6,
Slc66a3, Aqr, Abcb10, Snrpb, Tnfsf14, Tmed7, Magohb, Mcrip1, Supt7l, Mphosph8, Tm9sf3, Trap1, Ergic2, Rps7, Man1a2, Abtb2, Tuba1a, Galnt7, Entrep1, Rps19bp1, Pias2, Atp9b, Copg2, Gm27029, Mmp19,
Caap1, Slc35a2, Snw1, Cdkal1, Ccdc71, A730071L15Rik, Tbl1xr1, Tbc1d19, Ndufaf6, Hoxa9, Pigc, Dcaf5, Sdhc, Mtdh, Zfp688, Zfp819, Oaf, Yif1b, Ppp4c, Nudcd1, Sltm, Fyttd1, Atxn1, Cd300a, Ptgr3,
Ephx4, Rpap2, Ddx3x, Lmo2, Larp4, Six4, Hfm1, Gpatch4, Parl, Depdc1a, Alkbh8, Parp11, Tmem94, Glcci1, Alg6, Vash2, Mmaa, Ubb, Plod3, Hyou1, Cyb561d2, Lrrc75a, Fbxl18, Adprs, Spcs1,
Map4k2, Aco2, Nup54, Plxna1, Morf4l2, Cpsf1, Naa35, Mapkapk3, Atp13a4, Cacna1a, Atp5pb, Kif14, Ssr4, Washc2, Manbal, Sft2d1, Rab14, Hmgn1, Plod1, Amn1, Cacnb1, Serinc4, Arhgdib, Nr1d2, Zfat,
Mad1l1, Lrrc8c, Timm10b, Slc5a3, Ptger4, Pask, Arfip2, Hmcn1, Mxd1, Lancl2, Rrp1b, Ubald2, Ccnd1, Sil1, Top1, Bacc1, Cpsf2, Serf2, Srgap3, Notch1, Adck2, Kcnk5, Commd8, Spr, Ifih1,
Apba1, Ppp4r3a, Kif23, Ywhah, Slc35b3, Nmd3, Mllt10, Nadk, Aamdc, Dera, Rbm26, Ccdc97, Nucleolin, Rpl23a, Gtf3c1, Dhx30, Lars2, Hacl1, Rpf2, Glmn, Wsb1, Med14, Ywhab, Becn1, Ccdc25,
Dennd2c, Elob, Irak3, Puf60, Oxsm, Cox10, Brpf3, Oxnad1, Ece1, Prxl2a, Oit3, Kdm6a, P2ry1, Zfp771, Arf6, Tardbp, Mlec, Depdc1b, Mcm6, Rsph3b, Ate1, Erc1, Sirt7, Ccdc62, Limk2,
Pdcl, Osbp, Rpn1, Tent4a, Hnrnpul2, Nsrp1, Cnpy3, Eef2, Cwc25, Nelfa, Mrpl57, Pfkp, Plekha7, Stx18, Commd4, Cisd3, Srsf11, Rpa3, Rnf217, Clk1, Tex13b, Siah1a, Cmtr1, Trmt6, Ino80d,
Nif3l1, Eif5, Tmem11, Ufm1, Lcp1, Tbcel, Ing2, Cep290, Ikzf5, Btbd18, Hook3, Harbi1, Mettl18, Arpc4, Ppif, Tars3, AB124611, Atf6b, Smad5, Edem1, Inpp5f, Alkbh7, Morn4, Mms19, Zbtb35,
Slamf9, Itga2b, Acp1, Chaf1a, Tbx3, Ndufaf7, Gli3, Zfp560, Nek4, Exosc7, Rtn4ip1, Numb, Tepsin, Asb6, Dgki, Ncbp2, Man2b2, Swt1, Ndufc1, Nol6, Bpnt1, Iqcc, Sall3, Pabpc1, Gle1,
Clock, Golim4, Fbp2, Sec24a, Ctdspl2, Elf1, Ogfrl1, Ddx1, Adcy7, Lin37, Slc7a2, Rps27l, Micos13, Clcn6, Vps25, Ndufaf4, Birc5, Nars1, Maip1, Rap1b, Slc27a2, Ascc2, Il3ra, Hmbox1, Tprg1l,
Fastkd3, Dgkz, Alyref2, App, Phf7, Sub1, Ggct, Ccnd2, Pex12, Zcrb1, Znrf2, Ppih, Cenpk, Ddc, Strap, Nelfcd, Paip2b, Trib3, E2f3, Mtg2, Hnrnpl, Dnmt1, Pdlim5, Tlr13, Cbx5,
Commd10, Gse1, Pcyox1l, Filip1l, Med13l, Epm2aip1, Slpi, Ap1s1, B3gnt5, Rab11fip1, Dusp6, Taf1c, Pik3ip1, Tmbim6, Toe1, Xab2, Ubr5, Lig1, Slc7a6, Atxn7l3b, Eif4ebp2, Msh2, Tuba4a, Mfn1, Eme1,
Uchl5, Dcaf10, Teddm2, Nup85, Phospho2, Sh2d6, Rpl17, Kcmf1, Slc37a2, Tomm5, Rab24, Fads2, Snx33, Rps23, Mettl14, Lyar, Cat, Trdmt1, Rrn3, Zc3h10, Psenen, Cct7, Haus4, Twf1, Tor1aip1,
Dok3, Flvcr1, Nme4, Atp6v1g2, Pds5a, Atp6v0b, Arl6ip1, Adcy10, Arf5, Pofut1, Psma7, Slc12a6, Pisd, Wipi2, Trim46, Ppib, Mpped2, Spryd7, Retreg3, Midn, Tamalin, Sdhaf2, Asb13, Fbxo36, Ints12,
Matk, Tnfaip1, Rbm6, Igdcc3, Cnbd2, Gnpda2, Dusp16, Acads, Wdr45b, Fam53b, Nf1, Cdk17, Zswim9, Tmem164, Wnt9a, Tbc1d20, Chd4, Ube2s, Papss1, Hdlbp, Fhl3, Irs2, Lhx2, Hdgf, Gorab,
Milr1, Cpt2, Mrpl52, Gan, Zfp653, Prdx3, Npy, Pkn1, Tma16, Tmsb10, Rsl24d1, Slc6a21, Ints6l, Malsu1, Lsm5, Styxl1, Xpo5, Ccdc77, Tada3, Mtpn, Srd5a3, Ppp1cc, Trem3, Rhoa, Ldah,
Rdm1, Acat2, Rad51ap2, Cpap, Cd37, Epc1, Atp6v1d, Phf19, Paqr3, Col18a1, Polr3a, Haus1, Phpt1, Disp1, Cul1, Clptm1l, Neu1, Nup153, Tmem68, Ets2, Cad, Rps28, Anp32a, Cycs, Nfatc3,
Slc30a1, Metap1d, Eapp, Cst3, Hmgn2, Pfn4, Phtf2, Ube3b, Bcl2l15, Slc68a2, Map3k3, Gm20390, Bloc1s6, Rnf149, Usp25, Cdk12, Kdm8, Ddx21, Irf1, Eif3a, Exoc8, Klf9, Prxl2c, Ccne2, Braf,
Slc49a4, Il1r2, Psat1, Zswim1, Mdc1, Tap1, Rap1gds1, Sephs2, Lbr, Ramacl, Casp9, Ercc3, L2hgdh, Tef, Csrnp2, Wnk1, Ctps2, Rab11b, 2810021J22Rik, Acap3, Pctp, Poldip2, Ctif, Slc35a5, Slc25a42,
Zfr, Bzw1, Chchd4, Nbn, Rtcb, Tia1, Gm6658, Tssk6, H2-Q4, Ppcs, Gjc1, Sf3b4, Nherf1, Srpk2, Septin11, Kdm4d, Zfp7, Gapt, Pepd, Denr, Skil, Orc1, Noc2l, Fxn, Sptssa,
Ftsj3, Prkaa2, Kctd15, Aen, Tmem86a, Tbck, Ell, Cenpe, Ncapg, Fbxo6, Nkiras2, Myd88, Kitl, Zbtb1, Brwd1, Sugp1, Dnajb14, Ctsl, Phf21b, Il1b, Zdhhc8, Mxd4, Obi1, Gnb2, Orai2,
Rims2, G6pdx, Smu1, Urgcp, Tulp4, Tmem19, Eif3e, Ccdc28a, Atp7a, Crocc, Ccdc9, Sgpl1, Tefm, Copb2, Tmem223, Gtf3c3, Ammecr1, Mapk9, Snrnp35, Rev1, Nr3c2, Npepl1, Zfp882, Eno4, Tmem161a
